Organism: Gallus gallus
Source: Gene Ontology annotations
Aspect: molecular function
Evidence codes: IBA biological aspect of ancestor; IEA electronic annotation

Genes annotated directly (5):
- GPIHBP1 (glycosylphosphatidylinositol anchored high density lipoprotein binding protein 1): enables, IBA
- LOC101747868 (ly6/PLAUR domain-containing protein 2-like): enables, IBA
- LYPD2 (LY6/PLAUR domain containing 2): enables, IBA
- RAPSN: enables, IEA; IBA
- UBXN2A (UBX domain protein 2A): enables, IEA

GO term: acetylcholine receptor binding
Binding to an acetylcholine receptor.
Identifier: GO:0033130
Parent terms: is a signaling receptor binding
